regulation of tolerance induction dependent upon immune response (GO:0002652)
Mus musculus, miEAA, GO Annotations indirect mature

microRNAs (11):
- mmu-miR-1964-5p
- mmu-miR-466i-5p
- mmu-miR-466h-5p
- mmu-miR-1199-5p
- mmu-miR-466n-5p
- mmu-miR-466l-5p
- mmu-miR-466m-5p
- mmu-miR-466d-5p
- mmu-miR-466j
- mmu-miR-466k
- mmu-miR-669m-5p
